PMC9860170-mmc2.xlsx-4 - PSCAN Up With age-Unnamed 7
Homo sapiens, Enrichr library Rummagene signatures

Study: PMC9860170
Set type: gene sets mined from supplementary tables of open-access papers
Resource: https://rummagene.com/

Labelled up (28):
MAF, ZSCAN4, GSC, PITX1, YY1, FOXO6, NR1I2, PITX3, OTX2, FOXK2, FOXA3, GSC2, FOXD1, FOXG1, ZBTB33, FOXO4, FOXF2, FOXK1, ZFP42, FOXP1, GATA1, FOXL1, OTX1, FOXP2, GLIS1,
ZNF143, FOXP3, FOXI1
